# PBAF complex

Organism: Homo sapiens
Source: Enrichr library Jensen COMPARTMENTS
Set type: proteins located in a subcellular compartment
Resource: http://compartments.jensenlab.org/

Genes (60):
- ARID2 (AT-rich interaction domain 2)
- SMARCB1 (SWI/SNF related BAF chromatin remodeling complex subunit B1)
- SMARCA2 (SWI/SNF related BAF chromatin remodeling complex subunit ATPase 2)
- BCL7C (BAF chromatin remodeling complex subunit BCL7C)
- HAND2 (heart and neural crest derivatives expressed 2)
- BANF1 (barrier to autointegration nuclear assembly factor 1)
- DPF3 (double PHD fingers 3)
- ARID1A (AT-rich interaction domain 1A)
- SMARCA1 (SNF2 related chromatin remodeling ATPase 1)
- H2AC20 (H2A clustered histone 20)
- BRD3 (bromodomain containing 3)
- TFAP2A (transcription factor AP-2 alpha)
- S100A4 (S100 calcium binding protein A4)
- BRD9 (bromodomain containing 9)
- SIK1 (salt inducible kinase 1)
- DPF2 (double PHD fingers 2)
- CIMAP2 (ciliary microtubule associated protein 2)
- BCL7A (BAF chromatin remodeling complex subunit BCL7A)
- RPS6KA4 (ribosomal protein S6 kinase A4)
- SS18 (SS18 subunit of BAF chromatin remodeling complex)
- SMARCC2 (SWI/SNF related BAF chromatin remodeling complex subunit C2)
- SMARCA4 (SWI/SNF related BAF chromatin remodeling complex subunit ATPase 4)
- RBP2 (retinol binding protein 2)
- CRABP2 (cellular retinoic acid binding protein 2)
- PBRM1 (polybromo 1)
- BMAL1 (basic helix-loop-helix ARNT like 1)
- SMARCE1 (SWI/SNF related BAF chromatin remodeling complex subunit E1)
- ADAMTS1 (ADAM metallopeptidase with thrombospondin type 1 motif 1)
- IKZF1 (IKAROS family zinc finger 1)
- BRD7 (bromodomain containing 7)
- CHD7 (chromodomain helicase DNA binding protein 7)
- RAD18 (RAD18 E3 ubiquitin protein ligase)
- H2BC21 (H2B clustered histone 21)
- FRYL (FRY like transcription coactivator)
- SOX10 (SRY-box transcription factor 10)
- SOX18 (SRY-box transcription factor 18)
- H2AC18 (H2A clustered histone 18)
- PHF10 (PHD finger protein 10)
- KDM1A (lysine demethylase 1A)
- RPS6KA5 (ribosomal protein S6 kinase A5)
- KAT5 (lysine acetyltransferase 5)
- BCL7B (BAF chromatin remodeling complex subunit BCL7B)
- MITF (melanocyte inducing transcription factor)
- CRABP1 (cellular retinoic acid binding protein 1)
- ACTL6A (actin like 6A)
- LINC-ROR (long independently transcribed non-coding RNA, regulator of reprogramming)
- S100A13 (S100 calcium binding protein A13)
- USP1 (ubiquitin specific peptidase 1)
- VRK1 (VRK serine/threonine kinase 1)
- XRCC2 (X-ray repair cross complementing 2)
- SS18L1 (SS18L1 subunit of BAF chromatin remodeling complex)
- SSX1 (SSX family member 1)
- PHF8 (PHD finger protein 8)
- MAML1 (mastermind like transcriptional coactivator 1)
- SMARCC1 (SWI/SNF related BAF chromatin remodeling complex subunit C1)
- BRCA1 (BRCA1 DNA repair associated)
- CHD6 (chromodomain helicase DNA binding protein 6)
- TFF1 (trefoil factor 1)
- ARID1B (AT-rich interaction domain 1B)
- ASPH (aspartate beta-hydroxylase)
